Organism: Sus scrofa
Source: Gene Ontology annotations
Aspect: biological process
Evidence codes: IEA electronic annotation

Genes annotated directly (2):
- PCYOX1: involved in, IEA
- PCYOX1L: involved in, IEA

GO term: prenylcysteine catabolic process
The chemical reactions and pathways resulting in the breakdown of prenylcysteine, 3-methyl-2-buten-1-yl-cysteine, a derivative of the amino acid cysteine formed by the covalent addition of a prenyl residue.
Identifier: GO:0030328
Synonyms: prenylcysteine breakdown; prenylcysteine catabolism; prenylcysteine degradation
Parent terms: is a modified amino acid catabolic process
